Organism: Mus musculus
Source: Mouse Genome Informatics, Mammalian Phenotype annotations of single-gene genotypes
Further genes annotated only to more specific terms: 2171

Genes whose perturbation gives this phenotype (28):
- Ank1 (ankyrin 1, erythroid): Ank1<M1Wlst>/Ank1<M1Wlst> PMID:21193012
- Arhgap15 (Rho GTPase activating protein 15): Arhgap15<tm1Ehi>/Arhgap15<tm1Ehi> PMID:21551229
- Birc3 (baculoviral IAP repeat-containing 3): Birc3<tm1Rgk>/Birc3<tm1Rgk> PMID:16382159
- Ccl21a (C-C motif chemokine ligand 21 (serine)): plt/plt PMID:9022021
- Ccr9 (C-C motif chemokine receptor 9): Ccr9<tm1.1Mal>/Ccr9<tm1.1Mal> PMID:11675330
- Csf1r (colony stimulating factor 1 receptor): Csf1r<tm1Ers>/Csf1r<tm1Ers> PMID:11756160
- Ctsl (cathepsin L): Ctsl<nkt>/Ctsl<nkt> PMID:15905545
- Egr1 (early growth response 1): Egr1<tm1Jmi>/Egr1<tm1Jmi> PMID:17420284
- Fcgr3 (Fc receptor, IgG, low affinity III): Fcgr3<tm1Jsv>/Fcgr3<tm1Jsv> PMID:11420040
- Fes (Fes proto-oncogene, tyrosine kinase): Fes<tm1Mcs>/Fes<tm1Mcs> PMID:11021537
- Foxn1 (forkhead box N1): Foxn1<tm1Tbo>/Foxn1<tm1Tbo> PMID:8629026
- Gata1 (GATA binding protein 1): Gata1<tm6Sho>/Gata1<tm6Sho> PMID:17060636
- Gnai2 (G protein subunit alpha i2): Gnai2<tm1Lbi>/Gnai2<tm1Lbi> PMID:17289675
- Hmox1 (heme oxygenase 1): Hmox1<tm1Poss>/Hmox1<tm1Poss> PMID:9380735
- Icos (inducible T cell co-stimulator): Icos<tm1Dgry>/Icos<tm1Dgry> PMID:17549732
- Ifih1 (interferon induced with helicase C domain 1): Ifih1<Rgsc422>/Ifih1<+> PMID:24530055
- Il6st (interleukin 6 signal transducer): Il6st<tm1Ard>/Il6st<tm1Ard> PMID:12423677
- Kl (klotho): Kl<kl>/Kl<kl> PMID:9363890
- Lta (lymphotoxin A): Lta<tm1Dch>/Lta<tm1Dch> PMID:8171322
- Nras (Nras proto-oncogene, GTPase): Nras<tm1.1Emfu>/Nras<tm1.1Emfu> PMID:22876308
- Pld4 (phospholipase D family member 4): Pld4<tm1.2Nemz>/Pld4<tm1.2Nemz> PMID:30111894
- Pnp (purine-nucleoside phosphorylase): Pnp<f>/Pnp<f> PMID:9122228; Pnp<g>/Pnp<g> PMID:9122228
- Ptpn6 (protein tyrosine phosphatase, non-receptor type 6): Ptpn6<me>/Ptpn6<me> PMID:1184950
- Ptprc (protein tyrosine phosphatase receptor type C): Ptprc<tm1Weis>/Ptprc<tm1Weis> PMID:11163182
- Ripk1 (receptor (TNFRSF)-interacting serine-threonine kinase 1): Ripk1<tm1Led>/Ripk1<tm1Led> PMID:9529147
- Serpinb2 (serine (or cysteine) peptidase inhibitor, clade B, member 2): Serpinb2<tm1Dgi>/Serpinb2<tm1Dgi> PMID:9892694; Serpinb2<tm2Dgi>/Serpinb2<tm2Dgi> PMID:9892694
- Sh2b3 (SH2B adaptor protein 3): Sh2b3<tm1Paw>/Sh2b3<tm1Paw> PMID:12070287
- Spns2 (SPNS lysolipid transporter 2, sphingosine-1-phosphate): Spns2<tm1Tni>/Spns2<tm1Tni> PMID:22723910

Phenotype: abnormal leukocyte cell number
any anomaly in the number of nucleated cells of the myeloid or lymphoid lineages, found in blood or other tissue
Identifier: MP:0000217
Synonyms: abnormal leucocyte cell number; abnormal WBC cell; abnormal white blood cell count; abnormal white blood cell number; leucocyte count abnormalities; leukocyte count abnormalities
Parent terms: is a abnormal leukocyte morphology; is a abnormal hematopoietic cell number
Child terms with annotated genes: increased leukocyte cell number (1508); decreased leukocyte cell number (1334); abnormal lymphocyte cell number (1387); abnormal dendritic cell number (119); abnormal monocyte cell number (298); abnormal granulocyte number (786); abnormal macrophage cell number (261)
